Organism: Candida albicans SC5314
Source: Candida Genome Database phenotype annotations

Genes whose perturbation gives this phenotype (1):
- MIR1 (Mir1p): null, homozygous diploid, classical genetics PMID:40083413

Phenotype: budding: normal
The formation of a bud, which develops into a daughter cell during asexual reproduction.
